# hsa-miR-195

Organism: Homo sapiens
Source: Harmonizome dataset TargetScan Predicted Nonconserved microRNA Targets
Set type: microRNA
Association: target gene-microRNA associations predicted using nonconserved miRNA seed sequences
Measurement: association by computational motif search

Genes (325):
GNAT1, IFT74, LAMP3, TSEN2, SNRPB2, EXT2, OOEP, PEX12, ZC3H13, CCDC83, CD47, CDHR1, GRPR, TCIM, NSMCE3, ATP4B, FCRL2, CWC15, THRB, SLC11A2, EFCAB5, PSAT1, OSCAR, EOLA2, SLC30A8,
LOC100130451, ABCB5, POF1B, ZNF548, XDH, RFK, BCAP29, ADAMTS3, TREM1, ARMH4, TMPRSS15, GPR171, ERCC6, DPH5, HAUS3, FGF2, ZSCAN31, RAB3B, ADA2, ANKRD46, ODF2L, PLS1, UBE2K, ECHDC1, IL20,
ANXA11, ELAC1, IPO7, CMTM4, EOLA1, ZKSCAN8, DEPDC5, CA8, AP1S2, DNAJB4, UTP25, KRTAP4-6, PIGB, AREL1, GSG1, CACNA1E, BZW1, PPT1, MYO5B, BTBD9, CYP2S1, LINC03042, ZNF705A, DDI1, LHX3,
CRIPTO, OTUD5, HTR2A, MKX, ABI3, SEC14L4, RNF10, BTN1A1, ZC3H12C, SLC45A2, LAMTOR4, UNC80, LRCH1, NSMF, CNTN3, PDLIM5, POU4F2, CAAP1, CREG1, RAB3IP, ABCA5, RETREG2, TM6SF1, SLC13A1, AP5S1,
SMIM3, RGS5, SELENOS, ATP5MC3, KCNH4, TUBB, GLUD2, UBE2Q1, PHF20L1, LATS1, B3GNT2, ACSS2, CFAP92, TPD52L3, WDR20, IGSF23, NRN1, HPSE2, DVL1, MPDZ, SLC13A3, CCDC18, DRD1, ZFP91, COMT,
SNIP1, LCP1, PCMT1, KCNG4, NMD3, FECH, GALC, SRPX, NIM1K, CNPY1, CCDC179, SLC38A4, SMIM21, C11orf24, GOT2, PLPP6, TLR1, DPH6, ALKBH3, FRMPD1, ZNF705D, UMOD, SLC38A9, ST7L, NOB1,
KCNJ11, MFAP5, LDLRAD2, HEXA, USP9X, ARHGAP12, SCAMP4, CIDEB, TGIF2LY, CUL3, KCNG3, SAV1, IL10RB, GCC1, SDHAF4, PILRB, MCFD2, LYNX1, SACM1L, CLCN3, ZNHIT6, SHOC2, GSTT2B, STAG3L4, PXMP4,
ZNF264, BCAS1, SAYSD1, GSTT2, SNX18, TRIM59, PSMA5, RET, KRTAP9-2, MS4A2, KRTAP9-8, RIC8B, C15orf40, MRS2, BMX, RABL3, SSU72, SERPINB13, NAALADL2, ADRB2, CXCR5, PSMC2, TIPE3, KRTAP9-4, HAUS2,
CHUK, TRIM9, ACSBG2, WIF1, LY9, SPDYE3, LRIF1, CA2, IARS1, SRGAP2, POU2AF2, TTC39B, THAP6, LRRC7, NCOA4, TBCEL, CPNE1, RBSN, GPN3, CRYM, MTCL3, ZNF326, ALDH1A3, ZHX1, KCNU1,
MFN2, TBCCD1, TPM2, TNIP2, LYZL4, FBXO22, FASN, KIAA0408, PLSCR4, NF2, AP2B1, KRTAP9-3, IMMP2L, TPRG1, INPP1, TFAP2A, ORC4, AADAT, AP5Z1, BRWD1, ZNF267, TBC1D19, DYNLT3, RIMS1, SNAP25,
HERC6, IVNS1ABP, GHSR, ZIC1, PAGR1, CBR3, RGPD4, SNRNP48, TRIM14, CD80, RNF41, RGPD8, EZH1, RGPD6, GLRX, SLC24A2, SP5, TMC8, RGPD5, DOCK4, PPP2R1B, PIK3R3, ANP32E, GADD45G, VTI1B,
TPM3, CEP55, UVSSA, LVRN, ODAD4, ZW10, GLIPR1, MLYCD, PIK3IP1, SPEG, ANO3, RAD50, EIF1AX, CMTM3, RCL1, ITK, RTN3, MTRR, BNIP5, SNRPA1, REPS2, GPR180, TTC33, RPP30, CD3E,
DRAM1, TM4SF1, ELP1, ARL14EP, RDH13, OAS2, NSD2, PPP1R2, SERPINA10, DISP3, FNIP1, MASP1, SLC25A2, ZNF317, DEF8, PEX19, COX15, DLK1, TDRP, DEPTOR, RNF168, BRS3, PARP12, ENKUR, TMEM138

Link: http://www.targetscan.org/cgi-bin/targetscan/vert_70/targetscan.cgi?mirg=hsa-miR-195
